# phospholipid biosynthetic process

Organism: Sus scrofa
Source: Gene Ontology annotations
Aspect: biological process
Evidence codes: IEA electronic annotation

The chemical reactions and pathways resulting in the formation of a phospholipid, a lipid containing phosphoric acid as a mono- or diester.

Genes annotated directly: involved in, IEA (17):
A0A287BAI0, AGPAT1, AGPAT2, CDIPT, CEPT1, CHPT1, CRLS1, FITM1, FLVCR1, GPAM, GPAT3, ISYNA1, LPCAT1, PIP5K1A, PISD, PLD6, SELENOI

Further genes annotated to more specific terms (137):
PIGO, PIK3C2G, PIGZ, ITPKC, SPHK2, IMPA1, ABHD8, PIGV, GDF1, DPM1, NUS1, VAC14, CDS2, UVRAG, DGKA, IP6K3, PI4KA, TAMM41, MTMR4, LOC110256448, PIP4K2B, CDS1, DGKZ, PGS1, PNPLA3,
PTDSS1, PIGL, ATG14, PITPNM2, MTMR3, CHKA, SMG1, LOC100625049, DGKD, PTPMT1, LIPH, HYCC2, PCYT1B, PIGX, PCYT1A, PLCG2, LPCAT3, SGMS2, GGPS1, SGMS1, PIK3CB, ATM, HMGCR, FAR1, PIK3C2B,
DGKI, DHDDS, DPM2, PI4K2A, PIGA, MVK, PIGG, PGAP2, CERT1, PIK3C3, HDHD5, PIP4K2C, HMGCS1, BECN1, PGAP3, PIGN, PIK3CD, PIK3CG, OSBP, PITPNC1, INPP4B, HYCC1, PIGW, LIPI, ALOX15,
PMVK, PIK3C2A, TTC7A, ETNK1, LOC100525350, CHKB, SPTLC1, IP6K2, PI4KB, ABCA8, PIGP, PLD2, PIP5KL1, EFR3B, PIGF, A0A8W4F6H6, DGKH, PIGC, PIGH, LCAT, LPCAT2, GPAT4, DEGS1, PIP5K1B, SPTLC2,
CERS5, PIP4K2A, MPPE1, ABHD5, DGKG, PGAP4, PIGK, KDSR, PIP5K1C, MVD, PIGS, PIGU, DPM3, PI4K2B, DGKB, PLD1, ARV1, A0A5G2QKY7, DOLK, PCYT2, FIG4, PEMT, PIK3R4, TTC7B, MBOAT7,
DGKK, INPP4A, PTDSS2, PIGQ, CLN3, IMPA2, ITPKA, DGKQ, PIK3CA, SPTSSA, I3LAC4, IP6K1

Identifier: GO:0008654
Synonyms: phospholipid anabolism; phospholipid biosynthesis; phospholipid formation; phospholipid synthesis
Parent terms: is a phospholipid metabolic process; is a lipid biosynthetic process; is a organophosphate biosynthetic process
Child terms with annotated genes: dolichyl diphosphate biosynthetic process (2); sphinganine-1-phosphate biosynthetic process (1); sphingomyelin biosynthetic process (12); isopentenyl diphosphate biosynthetic process (6); geranylgeranyl diphosphate biosynthetic process (6); dolichyl monophosphate biosynthetic process (7); glycerophospholipid biosynthetic process (121); dimethylallyl diphosphate biosynthetic process (1); dolichol phosphate mannose biosynthetic process (3)
